# EWS-502

Organism: Homo sapiens
Source: Enrichr library DepMap WG CRISPR Screens Broad CellLines 2019
Set type: genes whose CRISPR knockout reduces the fitness of a cancer cell line
Resource: https://depmap.org/

Genes (332):
HERC2, RPUSD4, ADNP, POLE3, CEP152, FBXO47, STAMBP, DPH1, UQCR10, FBXW11, UBE2C, DMRTA2, WDR54, IPO5, ELP4, PIGH, MRPL44, COA3, TP53BP1, TWF1, TBP, DPPA2, SSB, MRPL46, KRT17,
RPUSD3, UTP6, GNG5, CDK4, LARP4, FLII, CCNC, ELOF1, DNAJC19, NDUFA9, TAF1A, GATB, KNG1, KMT5A, NDUFS1, SUPT3H, UBE2J2, EPC2, KIF20B, BPTF, MZF1, MRPL23, SCAF4, RBM4, DSCC1,
PGM3, CHTF18, PRAMEF5, NUFIP1, TTC14, TDP2, ACOT4, MBD6, DPH2, NEUROG3, TMEM240, TAMALIN, RHOA, SLX9, OR2A1, H2BC3, NDUFAF1, LYZL4, OGDH, SAMD4A, STAG1, STN1, PRAMEF17, MRPL22, FOXL2,
RNASEH2A, SOX15, POLE4, COX10, YBX3, SLC16A5, CYP27B1, CDRT15P3, CAMKK2, XRCC1, ABCG1, ATP5MG, NMNAT1, TYMS, CIT, PFAS, TRMT61A, PPP4R3A, LEO1, TFB1M, NUP58, NCLN, GTPBP2, OAT, DDN,
UBE2Z, SLC4A7, TEFM, CTBP2, IMPDH1, ANKRD11, GET4, CCDC78, DNAJA1, BTF3, SLC30A9, HMBS, TSC22D2, PCED1B, GABPB1, ARID3A, PAPOLA, IGF1R, H2BC21, CEP97, VPS4A, SYNPO2L, GART, DAZAP1, AP3B1,
GTF3C3, CEPT1, CHLSN, KIF22, MTHFD1, KNTC1, LRRC15, OR10C1, IRX3, CDIN1, ABT1, MAPRE1, TEPSIN, KPNA4, SPATA31A5, FURIN, CAD, YPEL1, PLEKHN1, TUBA3D, HNRNPCL1, CEP55, PPIAL4G, PTTG1, PGLS,
FLI1, THUMPD1, ACSL3, SLC38A2, ARID2, KRT6A, PAICS, NR0B2, USH1G, WDR48, CAMLG, RPIA, NDUFS8, DPPA5, ARF6, MRPL47, SET, ZEB2, HLA-A, SLC20A1, LSM10, COX4I1, CEP68, DHFR2, CTU1,
H2BC10, AGAP2, CCDC137, GTF2H2, ASPM, TMEM82, KIFC1, INTS12, COQ5, NFATC2IP, EXOC2, ETV6, RHEB, TTC5, GNPNAT1, RNF123, MRPL51, POLG, BRD2, OGFOD1, GOT2, CBLN1, TMEM69, DDI2, SRSF5,
ERCC4, MON2, PRLHR, YWHAZ, COXFA4, COX11, ASPSCR1, IBA57, SLC2A1, KIF15, VPS36, CARS2, FH, RNF103, LIG1, SPDYE1, PFDN4, ESPN, GOLGA8N, MRPS2, TIPRL, ZNF506, NSUN4, WBP1L, PPCDC,
COA6, H2AC14, TEAD4, PDCD6IP, SLC39A10, DROSHA, RAD1, FECH, AHCYL1, UGP2, SYT15, NGLY1, NFE2L1, LAMTOR1, SRSF4, LIG3, DARS2, FDFT1, CPLANE2, NAMPT, MRPL48, LINC02875, MRPL1, GPX2, SMAGP,
TRUB2, COQ7, ATIC, CTDSP2, OR2A4, ATP2C1, NDUFB9, H2BC15, CCP110, MTG1, LIN52, TAF3, TUBD1, CENPU, ACAD9, UROS, MRM2, MRPL24, DCPS, FPGS, NRBF2, GLRX3, NDUFB5, SP2, RBX1,
IHO1, EGLN2, YWHAE, IGSF3, BRD8, NDUFB3, IRS2, EP300, TREML2, NIPBL, UBE4B, SMUG1, APC, GOLGA6L6, MRPS18C, ZFR, TXNDC17, ATP1B3, RNF26, CWC25, GATC, CYB5R4, MYG1, MINDY2, NSMCE4A,
CTAGE9, TRIP13, HS6ST1, PTAR1, WDR59, SLC3A2, YTHDF2, OGFR, BTAF1, LCE1E, ENSA, NBPF15, SCO1, CAB39, GTPBP1, CENPP, UMPS, KLF7, TVP23C, TRIM8, TRIM49C, MTERF4, DNMT1, BRIP1, TRMT10C,
PPME1, BIN1, CS, DPPA3, PIK3CA, LUC7L2, C8orf33
